Organism: Drosophila melanogaster
Source: FlyBase gene groups

Members (16):
- ATPsynB (ATP synthase, subunit B)
- ATPsynbeta (ATP synthase, beta subunit)
- ATPsynC (ATP synthase, subunit C)
- ATPsynCF6 (ATP synthase, coupling factor 6)
- ATPsynD (ATP synthase, subunit D)
- ATPsyndelta (ATP synthase, delta subunit)
- ATPsynE (ATP synthase, subunit E)
- ATPsynF (ATP synthase, subunit F)
- ATPsynG (ATP synthase, subunit G)
- ATPsyngamma (ATP synthase, gamma subunit)
- ATPsynO (ATP synthase, oligomycin sensitivity conferring protein)
- blw (bellwether)
- mt:ATPase6
- mt:ATPase8
- Neb-cGP (Neb-cGP)
- sun (stunted)

Gene group: Mitochondrial complex v (MCV-U)
Identifier: FBgg0001849
Parent terms: subgroup of Mitochondrial oxphos complex variants (OXPHOS-V)
